regulation of T-helper 17 cell differentiation
Rattus norvegicus, Gene Ontology annotations

Any process that modulates the frequency, rate or extent of T-helper 17 cell differentiation.

Identifier: GO:2000319
Parent terms: is a regulation of immune effector process; is a regulation of T-helper cell differentiation; is a regulation of T-helper 17 type immune response
Regulates: regulates T-helper 17 cell differentiation
Child terms with annotated genes: negative regulation of T-helper 17 cell differentiation (17); positive regulation of T-helper 17 cell differentiation (10); regulation of T-helper 17 cell lineage commitment (12)
Aspect: biological process
Evidence codes: ISO sequence orthology

Genes annotated directly (1):
- Mir301a (microRNA 301a): acts upstream of or within, ISO

Shown not to apply (2):
- Ccr6 (C-C motif chemokine receptor 6): involved in, ISO
- Ccl20 (C-C motif chemokine ligand 20): involved in, ISO

Further genes annotated to more specific terms (27):
- Ascl2 (achaete-scute family bHLH transcription factor 2)
- Brd2 (bromodomain containing 2)
- Brd4 (bromodomain containing 4)
- Cd69 (Cd69 molecule)
- Ep300 (EP300 lysine acetyltransferase)
- Foxp3 (forkhead box P3)
- Il2 (interleukin 2)
- Il23a (interleukin 23 subunit alpha)
- Il4 (interleukin 4)
- Jak3 (Janus kinase 3)
- Lgals1 (galectin 1)
- Loxl3 (lysyl oxidase-like 3)
- Malt1 (MALT1 paracaspase)
- Mir326 (microRNA 326)
- Nfkbid (NFKB inhibitor delta)
- Nfkbiz (NFKB inhibitor zeta)
- Nlrp3 (NLR family, pyrin domain containing 3)
- Opa1 (OPA1, mitochondrial dynamin like GTPase)
- Pf4 (platelet factor 4)
- Rc3h1 (ring finger and CCCH-type domains 1)
- Rc3h2 (ring finger and CCCH-type domains 2)
- Smad7 (SMAD family member 7)
- Stat5a (signal transducer and activator of transcription 5A)
- Tbx21 (T-box transcription factor 21)
- Tnfsf18 (TNF superfamily member 18)
- Zbtb7b (zinc finger and BTB domain containing 7B)
- Zc3h12a (zinc finger CCCH type containing 12A)
